Organism: Homo sapiens
Source: Harmonizome dataset CTD Gene-Chemical Interactions
Set type: chemical
Association: gene-chemical associations by manual literature curation
Measurement: association by literature curation

Genes (8):
CYSLTR1, P2RY6, GPR17, CXCL8, MAPK3, MAPK1, CXCL2, IL6

Set: Uridine Diphosphate
Link: http://ctdbase.org/detail.go?type=chem&acc=D014530
